Organism: Homo sapiens
Source: Enrichr library DepMap WG CRISPR Screens Broad CellLines 2019
Set type: genes whose CRISPR knockout reduces the fitness of a cancer cell line
Resource: https://depmap.org/

Genes (270):
ABCB10 ABCG1 ACOT12 ACTR5 ADAM11 ADNP AGAP2 AHCYL1 ANKRD11 ANKS6 ARF1 ARF6 ARMC5 ASF1A ATMIN ATP1B3 ATP5PB ATP5PO BAZ1B BBLN BICDL2 BPTF BRAT1 BRD2 BRD8
BRIP1 BTAF1 C19orf25 C1orf74 C8orf33 CALCB CCDC137 CCDC144A CCDC144NL CCDC78 CCNC CD2BP2 CDCA3 CDH5 CDK4 CENPP CENPU CEP152 CEP55 CEP68 CHRND CHTF18 CIRSR CLK2 COA6
COCH COG6 COQ7 COX11 COX20 COXFA4 CR1L CRAMP1 CTC1 CTDNEP1 CWC25 CYB5R4 DARS2 DDI2 DDX28 DERL2 DIDO1 DNAJA1 DNAJB6 DSCC1 DTX2 EAPP EIF3J ELAVL1 ELP4
ENSA EP300 EPC1 FAAP100 FAM229A FANCF FANCM FBXO28 FCGR1BP FOSL1 FOXC2 FRG1 GATAD2A GATC GCSH GDI2 GLRX3 GOLGA6L10 GON4L GPHRA GPR61 GTF2H2 GTF3C3 H2BC18 H3-3B
HAX1 HCFC1R1 HNRNPCL1 HRAS HS6ST1 IBA57 INO80B INTS12 ITGAV JUN KCTD10 KIF18B KIF22 KIF2C KRT17 LARP1 LCMT1 LIAS LIG3 LINC02875 LIPT1 LYRM2 MAPKAP1 MBNL1 MCAT
MDM2 MED27 METTL23 MEX3A MGAT1 MINDY2 MOK MRM2 MRPL22 MRPL23 MRPL24 MRPL37 MRPL44 MRPL46 MRPL48 MRPS2 MSRB1 NAGLU NDUFA10 NDUFS1 NDUFS3 NDUFS8 NFATC2IP NIPBL NOA1
NPIPA5 NPIPB5 NPIPB6 NPM3 NSD1 NSMCE4A NSUN4 NUFIP1 OPA1 OR2A1 OXA1L OXSM PARN PDS5A PEF1 PFDN4 PGCKA1 PI4KB PIGO PIK3R1 PLEKHN1 POLE3 POLE4 POLG PPME1
PRP4K PRPF39 PSAT1 PTMA PTPRU PTTG1 RAB18 RAB35 RAC3 RASSF4 RBM33 RBM4 REXO2 RFFL RFK RHEB RIF1 RNASEH2A RNASEH2B RPL22L1 RPUSD3 RPUSD4 RSAD1 SCNM1 SCO1
SEPHS1 SET SETD1B SETX SFR1 SGCE SLC11A1 SLC25A1 SLC25A19 SLC25A28 SLC35B2 SLC38A2 SMG8 SPDYE1 SRD5A3 SSB STN1 STRA13 SUDS3 SUPT20H SV2A TADA1 TAF12 TAF1A TAF3
TAF4 TAF5L TAF6L TBC1D28 TEFM TIMM17A TIPRL TLCD1 TM2D3 TMEM165 TMEM240 TMEM82 TMEM97 TRIM49C TRIP12 TRMT6 TRMT61A TRNAU1AP TRNP1 TRUB2 TSC22D2 TUBD1 TUFM TWF1 TXNDC17
UAP1 UBALD1 UBE2C UBE4B UBIAD1 UCHL5 UQCC1 USP17L5 UTP6 VPS45 WARS2 WASHC2C WDR83OS XPOT XYLT2 ZBED11 ZBTB39 ZBTB7A ZFR ZNF335

Set: Hs 578T
